gga-miR-1617
Gallus gallus, miRDB v6.0

Method: targets predicted by MirTarget, scored from 50 to 100; a score above 80 is most likely real

Predicted targets, score 80 to 90 (13):
CCDC85A, CDS2, FBXL7, FRMD4A, GARNL3, HOXA9, KLF7, LGALS1B, LIN7C, PIK3R1, RPH3AL, TBC1D30, TRAF3

Predicted targets, score 90 to 100 (4):
- M6PR (mannose-6-phosphate receptor, cation dependent)
- KAT7 (lysine acetyltransferase 7)
- DNM3 (dynamin 3)
- CLIP2 (CAP-GLY domain containing linker protein 2)

Transcript models since retired from RefSeq, score 80 or more (24):
- XM_001233571
- XM_004935725
- XM_004946702
- XM_004946704
- XM_015284174
- XM_015286169
- XM_015286401
- XM_015286402
- XM_015286403
- XM_015286404
- XM_015286405
- XM_015286406
- XM_015286407
- XM_015286408
- XM_015286409
- XM_015286411
- XM_015287818
- XM_015287823
- XM_015292523
- XM_015292524
- XM_015292714
- XM_015294701
- XM_015295958
- XM_015296119
